Disease: endocrine-cerebro-osteodysplasia syndrome
Species: Homo sapiens
Database: Rat Genome Database disease ontology annotations
Description: A syndrome that is characterized by multiple congenital defects in endocrine, cerebral, and skeletal systems leading to neonatal mortality; it has material basis in mutation in the gene encoding intestinal cell kinase.
Identifier: DOID:0060641
Synonyms: ECO; ECO syndrome; endocrine-cerebroosteodysplasia
Parent terms: is a autosomal recessive disease; is a syndrome; is a endocrine system disease; is a central nervous system disease
Evidence codes: EXP inferred from experiment; IAGP association of genotype and phenotype; ISS sequence or structural similarity

Genes annotated directly (20):
- SPG7 (SPG7 matrix AAA peptidase subunit, paraplegin): IAGP from ClinVar PMID:16534102; IAGP from ClinVar PMID:21623769
- PUF60 (poly(U) binding splicing factor 60): IAGP from ClinVar PMID:25741868
- MTOR (mechanistic target of rapamycin kinase): IAGP from ClinVar PMID:25741868
- CILK1 (ciliogenesis associated kinase 1): EXP from CTD; IAGP from ClinVar; IAGP from OMIM; 3 more
- SLC6A1 (solute carrier family 6 member 1): IAGP from ClinVar PMID:25741868
- OTUD5 (OTU deubiquitinase 5): IAGP from ClinVar PMID:25741868
- PTPN11 (protein tyrosine phosphatase non-receptor type 11): IAGP from ClinVar PMID:11992261
- TUBB3 (tubulin beta 3 class III): IAGP from ClinVar PMID:18414213
- PDHA1 (pyruvate dehydrogenase E1 subunit alpha 1): IAGP from ClinVar PMID:12651851
- NDUFAF8 (NADH:ubiquinone oxidoreductase complex assembly factor 8): IAGP from ClinVar PMID:25741868
- FLNA (filamin A): IAGP from ClinVar PMID:25741868
- KMT2A (lysine methyltransferase 2A): IAGP from ClinVar PMID:25741868
- CREBBP (CREB binding lysine acetyltransferase): IAGP from ClinVar; IAGP from ClinVar PMID:25741868
- GRIN1 (glutamate ionotropic receptor NMDA type subunit 1): IAGP from ClinVar PMID:28492532
- KANSL1 (KAT8 regulatory NSL complex subunit 1): IAGP from ClinVar PMID:25741868
- SCN2A (sodium voltage-gated channel alpha subunit 2): IAGP from ClinVar
- PPP2R1A (protein phosphatase 2 scaffold subunit Aalpha): IAGP from ClinVar PMID:25741868
- DDX3X (DEAD-box helicase 3 X-linked): IAGP from ClinVar PMID:25741868
- EED (embryonic ectoderm development): IAGP from ClinVar PMID:25741868
- CC2D2A (coiled-coil and C2 domain containing 2A): IAGP from ClinVar PMID:16199547
